# sensitive to myriocin during mating

Organism: Schizosaccharomyces pombe
Source: PomBase single-locus phenotype annotations

A phenotype in which cells show increased sensitivity to myriocin during mating. Cells stop growing (and may die) at a concentration of myriocin that allows wild type cells to grow.

Genes whose perturbation gives this phenotype (1):
- prm1 (conjugation protein Prm1): prm1delta (deletion, cell growth assay) PMID:24514900

Identifier: FYPO:0004185
Synonyms: sensitive to myriocin during conjugation with cellular fusion
Parent terms: is a increased sensitivity to chemical
